Organism: Xenopus tropicalis
Source: Xenbase phenotype annotations

Genes whose perturbation gives this phenotype (13):
- dnah9 (dynein, axonemal, heavy chain 9): CRISPR PMID:26546975
- stk3 (serine/threonine kinase 3): morpholino injection PMID:26493400
- cfap45 (cilia and flagella associated protein 45): morpholino injection PMID:37172641; CRISPR PMID:37172641
- kcnh6 (potassium channel, voltage gated eag related subfamily H, member 6): CRISPR PMID:36335122
- traf7 (TNF receptor associated factor 7): CRISPR PMID:37043537
- creld1 (cysteine rich with EGF-like domains 1): morpholino injection PMID:37947183; CRISPR PMID:37947183
- ctnnd1 (catenin delta 1): CRISPR PMID:32196547
- nup205 (nucleoporin 205kDa): morpholino injection PMID:33065118
- nup188 (nucleoporin 188kDa): morpholino injection PMID:27593162; mRNA injection PMID:27593162
- nup93 (nucleoporin 93kDa): morpholino injection PMID:27593162
- nek2l (NIMA-related kinase 2 like): morpholino injection PMID:26493400; mRNA injection PMID:26493400
- fgfr4 (fibroblast growth factor receptor 4): CRISPR PMID:30564136
- galnt11 (polypeptide N-acetylgalactosaminyltransferase 11): CRISPR PMID:26546975

Phenotype: abnormal heart looping
Abnormal heart looping.
Identifier: XPO:0131468
